Disease: microcephaly, seizures, and developmental delay
Species: Xenopus tropicalis
Database: Alliance of Genome Resources disease annotations
Description: A developmental and epileptic encephalopathy characterized by microcephaly, infantile onset of seizures and developmental delay that has material basis in homozygous or compound heterozygous mutation in the PNKP gene on chromosome 19q13.
Identifier: DOID:0080457
Synonyms: DEE10; developmental and epileptic encephalopathy 10; early infantile epileptic encephalopathy 10; EIEE10; MCSZ
Parent terms: is a early infantile epileptic encephalopathy; is a autosomal recessive disease; is a developmental and epileptic encephalopathy; is a microcephaly; is a visual epilepsy; is a Developmental Disabilities
Evidence codes: IEA electronic annotation

Associated genes (1):
- pnkp (polynucleotide kinase 3'-phosphatase): implicated via orthology, IEA based on PNKP (Hsa)
